# benign hypertensive renal disease

Organism: Homo sapiens
Source: Rat Genome Database disease ontology annotations
Evidence codes: IEP expression pattern

Genes annotated directly (1):
- MAP3K7 (mitogen-activated protein kinase kinase kinase 7): IEP PMID:34584221

Identifier: DOID:11520
Synonyms: hypertensive renal disease, benign, without mention of renal failure
Parent terms: is a renal hypertension
